GO term: beta-alanine biosynthetic process
Species: Pseudomonas aeruginosa PAO1
Database: Gene Ontology annotations
Description: The chemical reactions and pathways resulting in the formation of beta-alanine (3-aminopropanoic acid), an achiral amino acid and an isomer of alanine. It occurs free (e.g. in brain) and in combination (e.g. in pantothenate) but it is not a constituent of proteins.
Identifier: GO:0019483
Synonyms: beta-alanine anabolism; beta-alanine biosynthesis; beta-alanine formation; beta-alanine synthesis
Parent terms: is a amino acid biosynthetic process; is a non-proteinogenic amino acid biosynthetic process
Aspect: biological process
Evidence codes: IDA direct assay

Genes annotated directly (4):
- gabP (gamma-aminobutyrate permease): involved in, IDA PMID:21622750
- PA0130 (3-oxopropanoate dehydrogenase): involved in, IDA PMID:21622750
- PA0131 (beta-alanine degradation protein BauB): involved in, IDA PMID:21622750
- PA0132 (beta alanine--pyruvate transaminase): involved in, IDA PMID:21622750
